GO term: protein co-translational transfer of dolichol-linked oligosaccharide
Species: Bos taurus
Database: Gene Ontology annotations
Description: A N-linked protein glycosylation process in which the preassembled dolichol-linked oligosaccharide precursor is transfered post-translationally to an asparagine residue within the motif Asn-X-Ser/Thr of the target protein. This is mediated by the OSTA complex.
Identifier: GO:0180058
Synonyms: protein cotranslational transfer of dolichol-linked oligosaccharide; protein N-linked glycosylation via asparagine, co-translational; protein N-linked glycosylation via asparagine, cotranslational
Parent terms: is a glycoprotein biosynthetic process; part of protein N-linked glycosylation
Aspect: biological process
Evidence codes: IEA electronic annotation

Genes annotated directly (1):
- STT3A (STT3 oligosaccharyltransferase complex catalytic subunit A): involved in, IEA
